Human papillomavirus E7 (gene: E7)
Homo sapiens, Enrichr library Virus-Host PPI P-HIPSTer 2020

Set type: human proteins that interact, or are predicted to interact, with a virus or viral protein
Resource: http://phipster.org/

Genes (33):
- ARHGEF4 (Rho guanine nucleotide exchange factor 4)
- BRCA1 (BRCA1 DNA repair associated)
- CBX3 (chromobox 3)
- CD8A (CD8 subunit alpha)
- DPPA5 (developmental pluripotency associated 5)
- EGFR (epidermal growth factor receptor)
- ELAVL1 (ELAV like RNA binding protein 1)
- ESR1 (estrogen receptor 1)
- EZR (ezrin)
- FN1 (fibronectin 1)
- GRB2 (growth factor receptor bound protein 2)
- GSTP1 (glutathione S-transferase pi 1)
- HNRNPK (heterogeneous nuclear ribonucleoprotein K)
- HSPA5 (heat shock protein family A (Hsp70) member 5)
- ITGA4 (integrin subunit alpha 4)
- MSN (moesin)
- PCBP2 (poly(rC) binding protein 2)
- PFAS (phosphoribosylformylglycinamidine synthase)
- RAD23B (RAD23 nucleotide excision repair protein B)
- SMAD3 (SMAD family member 3)
- SQSTM1 (sequestosome 1)
- SRC (SRC proto-oncogene, non-receptor tyrosine kinase)
- STAT3 (signal transducer and activator of transcription 3)
- SUMO1 (small ubiquitin like modifier 1)
- SUMO2 (small ubiquitin like modifier 2)
- SUV39H1 (SUV39H1 histone lysine methyltransferase)
- TARS1 (threonyl-tRNA synthetase 1)
- TP53 (tumor protein p53)
- TRIM28 (tripartite motif containing 28)
- UBC (ubiquitin C)
- UBD (ubiquitin like modifier D)
- VARS1 (valyl-tRNA synthetase 1)
- VCAM1 (vascular cell adhesion molecule 1)
